Organism: Gallus gallus
Source: Gene Ontology annotations
Aspect: biological process
Evidence codes: IEA electronic annotation; ISS sequence or structural similarity

Genes annotated directly (2):
- CHUK (component of inhibitor of nuclear factor kappa B kinase complex): involved in, ISS
- RELA (RELA proto-oncogene, NF-kB subunit): involved in, ISS

Genes annotated directly: involved in, IEA (35):
A0A8V0YXK2 ADAMTS12 ADAMTS7 ANKRD1 ASAH1 BAG4 BRCA1 CACTIN CIB1 CRHBP DAB2IP DCSTAMP DFNA5 GATA3 GPER1 HAS2 HYAL1 HYAL2 HYAL3 INPP5K NFE2L2 NKX3-1 NR1D1 OCSTAMP PID1
SFRP1 SIRT1 SMPD4 TANK TNFRSF21 TRADD YBX3 ZC3H12A ZFAND6 ZFP36L2

Further genes annotated to more specific terms (23):
PTK2B, TNFRSF18, TRAF3, ACTN4, TNFRSF13C, TRAF6, JAK2, TRAF5, TNFRSF11A, TRAF1, TRAF2, NFKB1, TNFSF11, NSMAF, FAS, EDA2R, A0A8V0YNK0, TNFRSF1B, TNFRSF4, ILK, STAT1, COMMD7, CWF19L1

GO term: cellular response to tumor necrosis factor
Any process that results in a change in state or activity of a cell (in terms of movement, secretion, enzyme production, gene expression, etc.) as a result of a tumor necrosis factor stimulus.
Identifier: GO:0071356
Synonyms: cellular response to TNF
Parent terms: is a response to tumor necrosis factor; is a cellular response to cytokine stimulus
Child terms with annotated genes: tumor necrosis factor-mediated signaling pathway (27)
